Organism: Mus musculus
Source: Alliance of Genome Resources disease annotations
Evidence codes: IEA electronic annotation

Associated genes (1):
- Cdh11 (cadherin 11): implicated via orthology, IEA based on CDH11 (Hsa)

Disease: Teebi hypertelorism syndrome 2
A Teebi hypertelorism syndrome that has material basis in mutation in heterozygous mutation in the CDH11 gene on chromosome 16q21.
Identifier: DOID:0081074
Synonyms: TBHS2
Parent terms: is a Teebi hypertelorism syndrome
